Gene list: PMC6554685 F9
Species: Homo sapiens
Database: Enrichr library PFOCR Pathways 2023
Study: PMC6554685
Set type: genes read from a pathway figure of a published paper
Resource: https://pfocr.wikipathways.org/

Genes (27):
THBS1 E2F1 SMAD3 BUB1 MAK IFNG CDC45 PLK1 TGFBR1 SMAD2 NODAL CDC20 DAXX MDM2 BUB3 CDH1 DBF4 FST SMAD4 BAMBI SKP1 CDK2 SKP2 PCNA RAD21
CUL1 STAG1
